# nuclear type mitochondrial complex I deficiency 22

Organism: Caenorhabditis elegans
Source: Alliance of Genome Resources disease annotations
Evidence codes: IEA electronic annotation

A nuclear type mitochondrial complex I deficiency that has material basis in homozygous or compound heterozygous mutation in the NDUFA10 gene on chromosome 2q37.3.

Associated genes (1):
- nuo-4 (Deoxynucleoside kinase domain-containing protein;NADH dehydrogenase): implicated via orthology, IEA based on ND-42 (Dme), NDUFA10 (Hsa)

Identifier: DOID:0112069
Synonyms: MC1DN22; NDUFA10-related condition
Parent terms: is a autosomal recessive disease; is a nuclear type mitochondrial complex I deficiency
